Organism: Homo sapiens
Source: Human Protein Atlas

Genes (315):
- LIPC: (group enriched, 18.6 nTPM)
- GLTPD2: (cancer enhanced, 17.5 nTPM)
- AFP: (cancer enriched, 642.2 nTPM)
- CLDN19: (cancer enhanced, 2.9 nTPM)
- TFDP3: (group enriched, 1.3 nTPM)
- CIDEC: (group enriched, 4.9 nTPM)
- GIP: (cancer enhanced, 2.8 nTPM)
- KRTAP20-4: (cancer enhanced, 1.1 nTPM)
- APCS: (cancer enriched, 14.2 nTPM)
- CA4: (cancer enhanced, 7.8 nTPM)
- ASGR1: (cancer enriched, 80.4 nTPM)
- URAD (ureidoimidazoline (2-oxo-4-hydroxy-4-carboxy-5-) decarboxylase): (group enriched, 1.3 nTPM)
- SLC39A5: (group enriched, 22.1 nTPM)
- PLG (plasminogen): (cancer enhanced, 2.6 nTPM)
- SLC5A9: (cancer enriched, 3.1 nTPM)
- CYP2B6: (cancer enhanced, 18.0 nTPM)
- AGXT: (cancer enhanced, 1.0 nTPM)
- SLC6A4: (group enriched, 1.4 nTPM)
- APOA4: (cancer enriched, 3.8 nTPM)
- SERPINA11: (group enriched, 4.9 nTPM)
- NEU4: (cancer enhanced, 8.6 nTPM)
- OIT3: (cancer enriched, 1.3 nTPM)
- IHH: (cancer enhanced, 7.1 nTPM)
- ONECUT1: (cancer enhanced, 4.9 nTPM)
- VSIG10L: (cancer enhanced, 6.8 nTPM)
- TMPRSS6: (cancer enhanced, 3.6 nTPM)
- GRIA3 (glutamate ionotropic receptor AMPA type subunit 3): (group enriched, 4.0 nTPM)
- MBNL3 (muscleblind like splicing regulator 3): (cancer enhanced, 40.1 nTPM)
- AMBP: (cancer enriched, 556.5 nTPM)
- AKR1C4: (group enriched, 6.8 nTPM)
- RGN: (cancer enriched, 11.0 nTPM)
- LGSN: (cancer enhanced, 3.2 nTPM)
- SLCO2B1: (cancer enhanced, 20.8 nTPM)
- HAMP: (cancer enriched, 52.5 nTPM)
- AGMAT: (cancer enhanced, 20.7 nTPM)
- IAPP: (cancer enhanced, 2.4 nTPM)
- ANGPTL3: (cancer enriched, 9.2 nTPM)
- CCN5: (group enriched, 46.7 nTPM)
- APOB: (cancer enriched, 178.6 nTPM)
- PON1: (cancer enhanced, 1.0 nTPM)
- AHSG: (cancer enriched, 479.5 nTPM)
- SLC18A3: (cancer enhanced, 4.4 nTPM)
- FGF4: (group enriched, 2.1 nTPM)
- TM4SF4: (group enriched, 79.3 nTPM)
- DUSP9: (group enriched, 62.7 nTPM)
- ARSL: (cancer enhanced, 33.4 nTPM)
- DMGDH: (group enriched, 3.8 nTPM)
- HAAO: (cancer enhanced, 10.0 nTPM)
- ADAMTS18 (ADAM metallopeptidase with thrombospondin type 1 motif 18): (group enriched, 2.6 nTPM)
- SULT1C2: (cancer enhanced, 20.1 nTPM)
- SCTR (secretin receptor): (cancer enhanced, 1.1 nTPM)
- CREB3L3: (cancer enhanced, 21.5 nTPM)
- ADAMTS10: (cancer enhanced, 7.5 nTPM)
- KIF12: (cancer enhanced, 14.7 nTPM)
- SOAT2 (sterol O-acyltransferase 2): (cancer enhanced, 5.5 nTPM)
- CNTNAP4: (cancer enhanced, 2.6 nTPM)
- SMLR1: (cancer enriched, 6.0 nTPM)
- HGD: (cancer enhanced, 42.4 nTPM)
- TCF21: (group enriched, 10.9 nTPM)
- CHRDL2: (cancer enhanced, 5.1 nTPM)
- PON3 (paraoxonase 3): (cancer enhanced, 14.6 nTPM)
- SPANXA2: (cancer enhanced, 90.0 nTPM)
- OXER1: (cancer enhanced, 2.7 nTPM)
- CHST9 (carbohydrate sulfotransferase 9): (cancer enhanced, 10.6 nTPM)
- LIN28B: (cancer enhanced, 22.1 nTPM)
- SERPINA1: (cancer enhanced, 783.6 nTPM)
- SULT2A1: (cancer enriched, 7.7 nTPM)
- APOC2: (cancer enhanced, 81.2 nTPM)
- MBL2: (cancer enriched, 1.0 nTPM)
- LGALS2: (cancer enhanced, 20.7 nTPM)
- AKR1C2: (group enriched, 557.1 nTPM)
- FMO5: (cancer enhanced, 9.0 nTPM)
- APOE: (cancer enhanced, 501.2 nTPM)
- PSG9: (group enriched, 7.5 nTPM)
- ATP2B2: (cancer enhanced, 2.7 nTPM)
- PLIN4: (cancer enhanced, 4.6 nTPM)
- SERPINC1: (group enriched, 5.7 nTPM)
- ACSM2A: (cancer enhanced, 1.2 nTPM)
- F5: (cancer enhanced, 17.9 nTPM)
- LGALS7B: (cancer enhanced, 1.9 nTPM)
- GPD1: (cancer enhanced, 5.1 nTPM)
- GAGE12C (G antigen 12C): (group enriched, 11.6 nTPM)
- GAGE1: (group enriched, 3.7 nTPM)
- C2orf72: (cancer enhanced, 4.5 nTPM)
- PIEZO2: (cancer enhanced, 17.2 nTPM)
- RBMY1A1: (cancer enhanced, 2.3 nTPM)
- CPA6: (cancer enhanced, 1.9 nTPM)
- RXFP1: (group enriched, 6.6 nTPM)
- TTR: (group enriched, 177.5 nTPM)
- FGB (fibrinogen beta chain): (cancer enriched, 219.4 nTPM)
- KRT20: (cancer enhanced, 50.6 nTPM)
- ADH4: (cancer enhanced, 2.8 nTPM)
- SPANXC: (cancer enhanced, 14.0 nTPM)
- F11: (cancer enhanced, 1.8 nTPM)
- SERPINA6: (cancer enhanced, 21.0 nTPM)
- FTCD: (cancer enhanced, 7.5 nTPM)
- SLC13A5: (group enriched, 6.5 nTPM)
- IGSF1: (cancer enhanced, 9.0 nTPM)
- RTL3: (cancer enhanced, 1.5 nTPM)
- NR5A1: (group enriched, 3.7 nTPM)
- SLC6A12: (group enriched, 1.9 nTPM)
- C3: (cancer enhanced, 255.0 nTPM)
- ARG1 (arginase 1): (group enriched, 1.7 nTPM)
- NMRK2: (group enriched, 2.9 nTPM)
- FAM151A: (cancer enhanced, 2.7 nTPM)
- GAGE12J: (cancer enhanced, 59.7 nTPM)
- C4A: (cancer enhanced, 8.8 nTPM)
- ELOVL2: (cancer enhanced, 26.9 nTPM)
- HEPN1: (cancer enhanced, 1.1 nTPM)
- SLC30A10 (solute carrier family 30 member 10): (cancer enhanced, 1.6 nTPM)
- SERPIND1 (serpin family D member 1): (group enriched, 30.6 nTPM)
- C5: (cancer enriched, 21.1 nTPM)
- CPB2: (cancer enriched, 11.2 nTPM)
- ORM1: (cancer enriched, 243.4 nTPM)
- CA5A: (cancer enhanced, 1.7 nTPM)
- COL10A1: (cancer enhanced, 2.9 nTPM)
- TRIM50 (tripartite motif containing 50): (group enriched, 1.7 nTPM)
- ACOX2: (cancer enhanced, 3.4 nTPM)
- APOH: (cancer enriched, 154.3 nTPM)
- GPC3 (glypican 3): (group enriched, 376.5 nTPM)
- NR0B2: (cancer enhanced, 16.0 nTPM)
- ITIH2: (cancer enriched, 147.1 nTPM)
- SLC38A3: (cancer enhanced, 7.0 nTPM)
- APOM: (cancer enhanced, 6.4 nTPM)
- PRRT1B: (cancer enhanced, 3.6 nTPM)
- HYAL1: (cancer enhanced, 17.4 nTPM)
- HAL: (group enriched, 3.0 nTPM)
- GPHA2: (cancer enhanced, 1.3 nTPM)
- MYRF: (cancer enhanced, 52.9 nTPM)
- GSTA2: (cancer enriched, 21.5 nTPM)
- MATN3: (cancer enhanced, 29.3 nTPM)
- FPR2: (group enriched, 2.1 nTPM)
- NAT8 (N-acetyltransferase 8 (putative)): (cancer enriched, 5.0 nTPM)
- AKR1D1: (cancer enriched, 2.4 nTPM)
- IGDCC3: (cancer enhanced, 9.6 nTPM)
- AMN: (cancer enhanced, 6.1 nTPM)
- VSIG1: (cancer enhanced, 16.3 nTPM)
- CGB8: (cancer enhanced, 25.3 nTPM)
- ACOT12: (cancer enhanced, 1.1 nTPM)
- BPIFB2: (group enriched, 14.6 nTPM)
- HLF: (cancer enhanced, 14.5 nTPM)
- THPO: (cancer enhanced, 4.1 nTPM)
- F10: (cancer enhanced, 16.8 nTPM)
- APOA1: (group enriched, 494.9 nTPM)
- SMIM32: (cancer enhanced, 2.2 nTPM)
- GC: (cancer enriched, 29.9 nTPM)
- BHMT2: (group enriched, 44.2 nTPM)
- ETNPPL: (cancer enhanced, 1.1 nTPM)
- C4BPA: (cancer enhanced, 7.4 nTPM)
- C8B: (cancer enriched, 1.1 nTPM)
- MASP1: (cancer enhanced, 11.8 nTPM)
- CD7: (group enriched, 16.7 nTPM)
- TCIM: (cancer enhanced, 59.5 nTPM)
- GLP2R: (cancer enhanced, 9.1 nTPM)
- CST1: (cancer enhanced, 120.5 nTPM)
- RELN: (cancer enhanced, 12.5 nTPM)
- APOA2: (cancer enriched, 2178.7 nTPM)
- HPX: (cancer enhanced, 9.0 nTPM)
- SLC19A3: (cancer enhanced, 10.0 nTPM)
- COL2A1: (cancer enriched, 78.5 nTPM)
- HNF4A: (group enriched, 41.4 nTPM)
- GIPC2: (group enriched, 4.0 nTPM)
- FILIP1L: (cancer enhanced, 34.9 nTPM)
- UGT2B10: (cancer enriched, 2.1 nTPM)
- GAGE13: (cancer enhanced, 224.7 nTPM)
- CYP2C9: (cancer enhanced, 1.4 nTPM)
- A1CF (APOBEC1 complementation factor): (cancer enriched, 21.2 nTPM)
- CDHR2: (group enriched, 3.9 nTPM)
- TF: (cancer enriched, 221.9 nTPM)
- MAOB: (cancer enhanced, 36.5 nTPM)
- GAGE12H: (group enriched, 72.7 nTPM)
- UGT2B4: (cancer enriched, 32.2 nTPM)
- FGG: (cancer enriched, 229.6 nTPM)
- PYY: (group enriched, 9.9 nTPM)
- KCNJ8: (cancer enhanced, 7.0 nTPM)
- PLA2G12B: (cancer enriched, 7.1 nTPM)
- NTS: (cancer enhanced, 286.9 nTPM)
- CPN2: (cancer enriched, 7.5 nTPM)
- AKR1C1: (cancer enhanced, 767.2 nTPM)
- VWCE: (cancer enhanced, 6.1 nTPM)
- AMT: (cancer enhanced, 9.7 nTPM)
- FBXW10: (cancer enhanced, 1.6 nTPM)
- AKR1B15: (cancer enhanced, 7.3 nTPM)
- DCAF4L2: (cancer enhanced, 4.1 nTPM)
- C20orf204: (cancer enhanced, 4.0 nTPM)
- PRODH2: (cancer enriched, 9.1 nTPM)
- RBP4: (cancer enriched, 195.7 nTPM)
- CIDEB: (cancer enhanced, 11.1 nTPM)
- G6PC1: (cancer enriched, 1.7 nTPM)
- AMHR2: (group enriched, 4.7 nTPM)
- HPD: (group enriched, 40.7 nTPM)
- ABCC6: (cancer enhanced, 9.2 nTPM)
- ITLN1: (cancer enhanced, 1.3 nTPM)
- ABCB11: (cancer enhanced, 1.8 nTPM)
- ALDH1A2: (cancer enhanced, 16.2 nTPM)
- ERICH5: (cancer enhanced, 10.6 nTPM)
- ITLN2: (cancer enhanced, 5.4 nTPM)
- A2M: (cancer enhanced, 106.6 nTPM)
- FGFR4: (cancer enhanced, 117.0 nTPM)
- AMTN: (cancer enhanced, 11.1 nTPM)
- SLC2A2: (cancer enhanced, 4.0 nTPM)
- C4B (complement C4B (Chido/Rodgers blood group)): (cancer enhanced, 6.7 nTPM)
- GBA3: (cancer enhanced, 1.1 nTPM)
- DGKK: (cancer enhanced, 4.8 nTPM)
- PDE1A: (cancer enhanced, 4.5 nTPM)
- OR2T8: (cancer enhanced, 1.0 nTPM)
- MYL3: (cancer enhanced, 7.9 nTPM)
- FGL1: (group enriched, 57.2 nTPM)
- HPR: (group enriched, 2.3 nTPM)
- SELENOP: (cancer enhanced, 182.2 nTPM)
- F2: (cancer enriched, 64.3 nTPM)
- C8G: (group enriched, 2.1 nTPM)
- GRB14 (growth factor receptor bound protein 14): (cancer enhanced, 8.0 nTPM)
- CCKAR (cholecystokinin A receptor): (group enriched, 2.0 nTPM)
- IGFBP1: (cancer enhanced, 75.4 nTPM)
- KNG1: (group enriched, 8.0 nTPM)
- ABCB1: (cancer enhanced, 17.4 nTPM)
- HP: (group enriched, 15.7 nTPM)
- GAGE12D: (group enriched, 11.6 nTPM)
- NR1H4: (group enriched, 12.1 nTPM)
- VIL1: (group enriched, 154.1 nTPM)
- ALDH1A1: (cancer enhanced, 1023.3 nTPM)
- CCL15: (group enriched, 14.1 nTPM)
- ADH1C: (cancer enhanced, 53.7 nTPM)
- SERPING1: (cancer enhanced, 37.5 nTPM)
- GCKR: (cancer enhanced, 5.1 nTPM)
- CHST13: (cancer enhanced, 14.2 nTPM)
- LCN15: (group enriched, 19.1 nTPM)
- TM4SF5: (cancer enhanced, 34.6 nTPM)
- ACSS3: (cancer enhanced, 10.6 nTPM)
- CES1: (cancer enhanced, 290.7 nTPM)
- SLC6A19: (group enriched, 7.2 nTPM)
- TMEM52B: (cancer enhanced, 9.3 nTPM)
- MEP1A: (group enriched, 9.0 nTPM)
- NPC1L1: (group enriched, 7.6 nTPM)
- HCN4: (cancer enhanced, 1.8 nTPM)
- SLC22A9 (solute carrier family 22 member 9): (group enriched, 3.9 nTPM)
- GAGE12E: (group enriched, 89.9 nTPM)
- ASGR2: (cancer enriched, 99.3 nTPM)
- APOC1: (cancer enhanced, 289.3 nTPM)
- EXOC3L4: (cancer enhanced, 2.3 nTPM)
- CRYAA: (cancer enriched, 3.5 nTPM)
- HEPACAM (hepatic and glial cell adhesion molecule): (cancer enhanced, 1.4 nTPM)
- VTN (vitronectin): (cancer enhanced, 132.3 nTPM)
- ALB: (cancer enriched, 1846.4 nTPM)
- SOX17: (group enriched, 9.6 nTPM)
- RBP2: (group enriched, 12.5 nTPM)
- EPO: (cancer enhanced, 1.0 nTPM)
- APOC3: (cancer enriched, 40.4 nTPM)
- SERPINA5: (cancer enhanced, 67.0 nTPM)
- CLEC2L: (cancer enhanced, 4.4 nTPM)
- ANGPTL8 (angiopoietin like 8): (cancer enriched, 9.6 nTPM)
- FOXA2: (cancer enhanced, 20.2 nTPM)
- UGT2B11: (group enriched, 6.5 nTPM)
- TMEM37: (cancer enhanced, 32.2 nTPM)
- CEBPA: (cancer enhanced, 63.7 nTPM)
- MAT1A: (cancer enhanced, 8.6 nTPM)
- AADAC: (cancer enhanced, 39.2 nTPM)
- GAGE2A: (group enriched, 216.0 nTPM)
- AGT: (cancer enriched, 204.0 nTPM)
- CYP27A1: (cancer enhanced, 29.9 nTPM)
- HABP2: (group enriched, 19.4 nTPM)
- SERPINA4: (group enriched, 5.6 nTPM)
- ITIH3: (cancer enriched, 5.1 nTPM)
- APOA5: (cancer enriched, 2.7 nTPM)
- PAH: (cancer enriched, 43.8 nTPM)
- MTTP: (group enriched, 18.2 nTPM)
- SLC16A12: (cancer enhanced, 5.5 nTPM)
- VNN1: (cancer enhanced, 13.2 nTPM)
- FGA: (cancer enriched, 180.5 nTPM)
- SERPINA7: (cancer enriched, 5.5 nTPM)
- AGTR1: (cancer enhanced, 9.3 nTPM)
- SPINK1: (cancer enhanced, 259.1 nTPM)
- SLC51B: (cancer enhanced, 12.7 nTPM)
- ZSCAN5B: (cancer enriched, 1.6 nTPM)
- MAGEB17: (cancer enhanced, 4.2 nTPM)
- BAAT: (cancer enhanced, 13.2 nTPM)
- CST4: (group enriched, 45.0 nTPM)
- UNC93A (unc-93 homolog A): (group enriched, 3.5 nTPM)
- LBP: (group enriched, 2.3 nTPM)
- SERPINF2: (group enriched, 36.6 nTPM)
- ITIH4: (cancer enhanced, 1.4 nTPM)
- IGF2: (cancer enhanced, 597.2 nTPM)
- CYP2C18: (cancer enhanced, 4.0 nTPM)
- PRAP1: (group enriched, 30.8 nTPM)
- ADH6: (cancer enhanced, 6.3 nTPM)
- UGT1A1: (cancer enhanced, 47.3 nTPM)
- SULT1C4: (group enriched, 21.8 nTPM)
- FABP1: (cancer enhanced, 309.9 nTPM)
- C2: (group enriched, 11.4 nTPM)
- SP5: (cancer enhanced, 12.4 nTPM)
- ABCC2: (cancer enhanced, 63.3 nTPM)
- F7: (cancer enhanced, 8.7 nTPM)
- PROX1: (cancer enhanced, 15.3 nTPM)
- MOGAT3: (cancer enhanced, 3.7 nTPM)
- GDF7: (cancer enhanced, 1.4 nTPM)
- HNF1A: (cancer enhanced, 18.1 nTPM)
- DIO1: (group enriched, 2.5 nTPM)
- PAQR9: (cancer enhanced, 2.2 nTPM)
- FMO3: (cancer enhanced, 3.1 nTPM)
- SSUH2: (cancer enhanced, 2.8 nTPM)
- CCR6 (C-C motif chemokine receptor 6): (cancer enhanced, 5.2 nTPM)
- SLC5A11: (cancer enhanced, 1.2 nTPM)
- ORM2: (cancer enriched, 95.6 nTPM)
- GSTA1: (cancer enriched, 69.2 nTPM)
- GAGE10: (cancer enhanced, 2.5 nTPM)
- SLC7A9: (cancer enhanced, 3.5 nTPM)
- KLB: (cancer enhanced, 8.3 nTPM)
- CER1 (cerberus 1, DAN family BMP antagonist): (group enriched, 5.3 nTPM)
- PROC: (cancer enriched, 28.4 nTPM)
- SPANXA1: (cancer enhanced, 6.2 nTPM)
- CNN1: (cancer enhanced, 58.4 nTPM)
- HPN: (group enriched, 21.3 nTPM)
- SLC40A1: (cancer enhanced, 50.9 nTPM)
- SAA4: (cancer enhanced, 5.5 nTPM)

Gene class: Elevated expression in liver cancer (cell line group)
